# negative regulation of saliva secretion

Organism: Homo sapiens
Source: Gene Ontology annotations
Aspect: biological process
Evidence codes: IGI genetic interaction

Any process that stops, prevents or reduces the frequency, rate or extent of saliva secretion.

Genes annotated directly (3):
- TIFAB (TIFA inhibitor): involved in, IGI with DCANP1, NEUROG1 PMID:23419067
- NEUROG1 (neurogenin 1): involved in, IGI with TIFAB, DCANP1 PMID:23419067
- DCANP1 (dendritic cell associated nuclear protein 1): involved in, IGI with TIFAB, NEUROG1 PMID:23419067

Identifier: GO:1905747
Synonyms: down regulation of saliva secretion; down regulation of salivation; down-regulation of saliva secretion; down-regulation of salivation; downregulation of saliva secretion; downregulation of salivation
Parent terms: is a regulation of saliva secretion; is a negative regulation of secretion; is a negative regulation of digestive system process
Regulates: negatively regulates saliva secretion
